PC(20:5(5Z,8Z,11Z,14Z,17Z)/16:1(9Z))
Homo sapiens, Harmonizome dataset HMDB Metabolites of Enzymes

Link: http://www.hmdb.ca/metabolites/HMDB08496
Set type: metabolite
Association: protein-metabolite associations by manual literature curation
Measurement: association by literature curation

Genes (77):
- ARFGAP1 (ARF GTPase activating protein 1)
- SGMS2 (sphingomyelin synthase 2)
- CLC (Charcot-Leyden crystal galectin)
- PLA2G4C (phospholipase A2 group IVC)
- LRAT (lecithin retinol acyltransferase)
- LCAT (lecithin-cholesterol acyltransferase)
- PLSCR2 (phospholipid scramblase 2)
- PLA2G2D (phospholipase A2 group IID)
- CEPT1 (choline/ethanolamine phosphotransferase 1)
- PLA2G4D (phospholipase A2 group IVD)
- ATP8B4 (ATPase phospholipid transporting 8B4 (putative))
- PCYT1A (phosphate cytidylyltransferase 1A, choline)
- LPCAT1 (lysophosphatidylcholine acyltransferase 1)
- ATP8B2 (ATPase phospholipid transporting 8B2)
- PLCD3 (phospholipase C delta 3)
- LYPLA1 (lysophospholipase 1)
- CHKA (choline kinase alpha)
- PLA2G1B (phospholipase A2 group IB)
- CHPT1 (choline phosphotransferase 1)
- PLA2G4E (phospholipase A2 group IVE)
- PLA2G6 (phospholipase A2 group VI)
- PLA2G4F (phospholipase A2 group IVF)
- ATP11B (ATPase phospholipid transporting 11B (putative))
- ATP8A2 (ATPase phospholipid transporting 8A2)
- PLA2G2F (phospholipase A2 group IIF)
- ABCB4 (ATP binding cassette subfamily B member 4)
- PEBP4 (phosphatidylethanolamine binding protein 4)
- ATP8A1 (ATPase phospholipid transporting 8A1)
- PEMT (phosphatidylethanolamine N-methyltransferase)
- PTDSS1 (phosphatidylserine synthase 1)
- PLA2G2C (phospholipase A2 group IIC)
- PLA2G2E (phospholipase A2 group IIE)
- PLSCR1 (phospholipid scramblase 1)
- PITPNA (phosphatidylinositol transfer protein alpha)
- ATP9A (ATPase phospholipid transporting 9A)
- PLB1 (phospholipase B1)
- PITPNM3 (PITPNM family member 3)
- PITPNM1 (phosphatidylinositol transfer protein membrane associated 1)
- PLD4 (phospholipase D family member 4)
- PLD1 (phospholipase D1)
- PLSCR3 (phospholipid scramblase 3)
- PITPNB (phosphatidylinositol transfer protein beta)
- SCGB1A1 (secretoglobin family 1A member 1)
- PNPLA6 (patatin like domain 6, lysophospholipase)
- APOA5 (apolipoprotein A5)
- PLTP (phospholipid transfer protein)
- ATP10D (ATPase phospholipid transporting 10D (putative))
- PLA2G3 (phospholipase A2 group III)
- ATP10B (ATPase phospholipid transporting 10B (putative))
- PEBP1 (phosphatidylethanolamine binding protein 1)
- PLA2G2A (phospholipase A2 group IIA)
- LPCAT2 (lysophosphatidylcholine acyltransferase 2)
- MOGAT2 (monoacylglycerol O-acyltransferase 2)
- SGMS1 (sphingomyelin synthase 1)
- PLA2G10 (phospholipase A2 group X)
- PCTP (phosphatidylcholine transfer protein)
- BDH1 (3-hydroxybutyrate dehydrogenase 1)
- ATP10A (ATPase phospholipid transporting 10A (putative))
- PLSCR5 (phospholipid scramblase family member 5)
- ATP8B1 (ATPase phospholipid transporting 8B1)
- PLD2 (phospholipase D2)
- LPCAT3 (lysophosphatidylcholine acyltransferase 3)
- PLA2G4A (phospholipase A2 group IVA)
- PLA2G12A (phospholipase A2 group XIIA)
- ATP11A (ATPase phospholipid transporting 11A)
- PLA2G4B (phospholipase A2 group IVB)
- LYPLA2 (lysophospholipase 2)
- PLA2G12B (phospholipase A2 group XIIB)
- PLD3 (phospholipase D family member 3)
- PITPNM2 (phosphatidylinositol transfer protein membrane associated 2)
- ATP8B3 (ATPase phospholipid transporting 8B3)
- PLA2G15 (phospholipase A2 group XV)
- PCYT1B (phosphate cytidylyltransferase 1B, choline)
- ATP11C (ATPase phospholipid transporting 11C (ATP11C blood group))
- PLD6 (phospholipase D family member 6)
- PLA2G5 (phospholipase A2 group V)
- PLSCR4 (phospholipid scramblase 4)
